# Pterine Biosynthesis

Organism: Mus musculus
Source: PathWhiz, Enrichment Map gene sets
Note: members projected from human orthologs

Genes (8):
- Pts (6-pyruvoyl-tetrahydropterin synthase)
- Gchfr (GTP cyclohydrolase I feedback regulator)
- Spr (sepiapterin reductase)
- Akr1b1 (aldo-keto reductase family 1 member B)
- Cbr1 (carbonyl reductase 1)
- Dhfr (dihydrofolate reductase)
- Qdpr (quinoid dihydropteridine reductase)
- Gch1 (GTP cyclohydrolase 1)

Identifier: PW000140
